microRNA set: DPY19L4
Species: Homo sapiens
Database: miEAA, miRTarBase mature

microRNAs (42):
- hsa-miR-100-5p
- hsa-miR-122-5p
- hsa-miR-1236-3p
- hsa-miR-1267
- hsa-miR-1283
- hsa-miR-138-2-3p
- hsa-miR-142-3p
- hsa-miR-20a-5p
- hsa-miR-3135b
- hsa-miR-3199
- hsa-miR-3620-3p
- hsa-miR-3652
- hsa-miR-365a-5p
- hsa-miR-365b-5p
- hsa-miR-367-5p
- hsa-miR-3679-3p
- hsa-miR-3944-5p
- hsa-miR-4258
- hsa-miR-4304
- hsa-miR-4423-5p
- hsa-miR-4430
- hsa-miR-4434
- hsa-miR-4438
- hsa-miR-4482-3p
- hsa-miR-4516
- hsa-miR-4531
- hsa-miR-4707-3p
- hsa-miR-504-3p
- hsa-miR-539-5p
- hsa-miR-5680
- hsa-miR-5703
- hsa-miR-576-5p
- hsa-miR-596
- hsa-miR-609
- hsa-miR-6501-5p
- hsa-miR-6515-3p
- hsa-miR-6752-3p
- hsa-miR-6789-3p
- hsa-miR-6826-3p
- hsa-miR-7151-3p
- hsa-miR-744-3p
- hsa-miR-8052
